epilepsy, focal, with speech disorder and with or without impaired intellectual development
Homo sapiens, GenCC gene-disease validity submissions

Identifier: MONDO:0017325

Genes (1):
- GRIN2A (glutamate ionotropic receptor NMDA type subunit 2A): supportive (autosomal dominant, Orphanet) PMID:20890276; strong (autosomal dominant, PanelApp Australia) PMID:30544257 PMID:35983985
